# amylin receptor signaling pathway

Organism: Macaca mulatta
Source: Gene Ontology annotations
Aspect: biological process
Evidence codes: IEA electronic annotation

A G protein-coupled receptor signaling pathway initiated by amylin binding to its receptor on the surface of a target cell, and ending with the regulation of a downstream cellular process.

Genes annotated directly: involved in, IEA (4):
RAMP3 IAPP RAMP1 CALCR

Further genes annotated to more specific terms (2):
- CALCA (calcitonin related polypeptide alpha)
- RAMP2 (receptor activity modifying protein 2)

Identifier: GO:0097647
Synonyms: amilyn receptor signalling pathway
Parent terms: is a calcitonin family receptor signaling pathway
Child terms with annotated genes: amylin receptor 1 signaling pathway (3); amylin receptor 2 signaling pathway (4); amylin receptor 3 signaling pathway (3)
